Gene list: positive regulation of nervous system development (GO:0051962)
Species: Drosophila melanogaster
Database: FlyEnrichr library GO Biological Process 2018
Set type: genes annotated to a Gene Ontology biological process

Genes (9):
- Cals (Calsyntenin)
- mys (myospheroid)
- Myc (Myc)
- Top3beta (Topoisomerase 3beta)
- ari-1 (ariadne 1)
- shv (shriveled)
- spi (spitz)
- Pak3 (Pak3)
- Nedd4 (Nedd4)
